Redunca arundinum: curated Gene Ontology annotations
Source: UniProt-GOA
Evidence codes: ISS sequence or structural similarity

mitochondrial inner membrane (cellular component, GO:0005743)
- MT-CYB (Cytochrome b): located in, ISS
